Organism: Homo sapiens
Source: ChEA3 tissue library, colon
Content: genes co-expressed with the factor in samples of this tissue

Co-expressed genes (300):
DHRS12, TRAPPC2L, NSMCE1, EIPR1, TPRKB, SNRPD2, MRPL53, RBM34, CFAP36, CTNNBL1, ZHX1-C8orf76, AQP7P4, MRPS15, COPS6, GPX4, ZNF18, RPL28, TMEM39B, PTS, NDUFV2, BUD31, MRPL21, ZCWPW1, MRPS22, ING4,
UFSP2, PDCD5, PCGF1, HDDC2, CHCHD6, CAMLG, PSMB3, RPL27A, MRPL17, MTIF3, ZMAT2, UROD, LAMTOR2, POP5, RPS16, MAGOH, MRPL39, COMMD6, SNCG, ACTL6A, YBEY, RP11-641A6.5, LAS1L, SLC25A17, CETN2,
FASTKD3, TMEM222, PFDN4, INO80B, ATP5F1E, WASHC3, MRPL33, LRRC23, RFXANK, RPL23, RSPH1, POC5, UXT, SWI5, DSN1, RPL34, SPAG7, KAT5, ZCCHC17, KCNJ5-AS1, ALKBH2, CTD-2510F5.6, PDRG1, RFC2, SRPK3,
RPL37, PARL, ZNF222, SEM1, IFT46, RPS13, PQBP1, POP7, TMEM9, TMIGD3, EIF2B4, RNF167, CTD-2616J11.11, XPA, CDKN3, PRKAG1, MRPL47, CDC26, RP11-983G14.3, SSBP1, GTF3C6, ZBTB9, NSMCE2, KLHDC9, ATOX1,
EIF3F, ISL1, EXOSC8, RPS8P10, SNTA1, DDRGK1, MRPL40, COASY, BCS1L, FKBP3, HAX1, DPH5, SNRPA, TSR2, SKP1, AP2M1, DBF4P1, CRYZ, PIGU, SKIC8, LRRC61, TMEM18, ATP5MF-PTCD1, CDK5, SDHAF3,
COX7A1, PAFAH1B3, PSMB6, URM1, RP11-15K19.2, EIF4A1P2, RPP30, CEP131, CCDC167, FBXW9, PHB1, SNRPB2, ERAL1, POLR2J, CUEDC2, ZNF833P, VPS45, CASTOR1, MRPL15, ISY1, FUNDC1, LAGE3, FAM86C2P, CTB-52I2.4, NOP10,
FAHD2CP, RPL36A, AC016712.2, TIMM17B, NDUFA6, PSMC2, IRX2-DT, GKAP1, BTF3, ACYP1, MRPL51, TOMM7, RBAK-RBAKDN, GNPDA1, AIMP1, HDAC8, TIMM13, C1orf35, MRPL27, ABT1, FRG1, CCNB2, CDK8, TDRKH, TFB2M,
VPS26A, RDM1, NAP1L1P3, PEF1, ORC5, AP2S1, GLMN, HEXIM2, AAAS, SPOUT1, BCCIP, RPS5, WBP4, PPIH, MRPL13, PCSK4, DPY30, RHBDD3, MED7, FIS1, PSMB7, SAE1, PSMC3IP, MRPL11, POLA2,
TIMM8B, TLE6, POT1, POLR1C, EIF3B, UBE2V2, GCHFR, AC018463.5, CYCSP45, MSL3B, PSMA4, CTD-2267D19.4, RPL18AP16, NUBP1, RPS7P14, RP11-492M23.2, MTHFS, FAM229B, CKS1B, TIMM9, VPS33A, PRDX1P1, RP11-390K5.1, HMGN2P31, UBXN1,
PCNA, RP11-545M17.3, RASGEF1C, BCAS2, RELL2, UBE2T, CHLSN, RPA3, UQCC3, TUBB8B, ERI3, RP11-630I5.1, TRMT2A, MRPL1, UQCRC2P1, MRPS27, CLNS1A, GPR19, SLC2A4RG, HIKESHI, RPAP3, CHURC1-FNTB, CDC45, ITGB1BP1, RP11-10G12.1,
RP1-199J3.5, YJU2, RPS27AP1, DDX19B, CYCSP39, GLOD4, ZFP1, ABCB7, RPL17P33, NUDC, ATF4P3, EIF2B3, XTBD1, PSME1, TMEM14A, AC243756.1, RPL9P18, TBCA, OLA1, NXT1, AGA, TMEM101, CENPH, HNRNPA1P64, AIMP2,
RP11-752P2.2, RP11-613F7.1, NSDHL, LYRM1, MRPS12, TRMT61B, MTA3, VDAC3P1, PSMG3, C18ORF21, TNNT3, CTD-2515H24.1, DCPS, RPL21P119, RTF2, RPS20P24, RPS27P20, MND1, MAGOHB, HMGN2P24, ANP32B, SNRPE, KBTBD3, PSMA1, BUD31P2

Transcription factor: THYN1 (thymocyte nuclear protein 1)
